tranylcypromine
Homo sapiens, DSigDB

Evidence: text mining of abstracts

Genes named with it (7):
- MBD2 (methyl-CpG binding domain protein 2): PMID 23873368, 20856864, 20415477, 21653597, 24924415
- CYP2C8 (cytochrome P450 family 2 subfamily C member 8): PMID 24527722, 24527722, 20814155, 20814155, 21148250, 21876481
- KDM1A (lysine demethylase 1A): PMID 23416702, 23054398, 22464800, 24388204, 23747727, 22406747
- MAOB (monoamine oxidase B): PMID 23416702, 20069419, 23888750, 20832472, 24601544, 24601544
- CYGB (cytoglobin): PMID 21148250, 21876481, 21741958, 20935003, 21062303, 22696418
- CYP2B6 (cytochrome P450 family 2 subfamily B member 6): PMID 21148250, 22039878, 20667828, 21062303, 22696418, 21418183
- MAOA (monoamine oxidase A): PMID 19894083, 22938842, 21414328, 23611731, 22110357, 23934742
